microRNA set: Intestinal schistosomiasis
Species: Homo sapiens
Database: miEAA, MNDR precursor

microRNAs (2):
hsa-mir-31, hsa-mir-223
